Structure: mushroom body gamma lobe slice 5
Species: Drosophila melanogaster
Database: Alliance of Genome Resources curated wild-type expression
Description: Distal-most slice of the mushroom body gamma lobe.
Identifier: FBbt:00100277
Synonyms: gamma lobe 5; gamma-5; gamma5; gamma5 compartment; mushroom body gamma lobe segment 5
Parent terms: is a mushroom body gamma lobe slice

Genes expressed here (4):
- amn (amnesiac): (adult stage, in situ reporter) PMID:26627257
- DAT (Dopamine transporter): (adult stage, in situ reporter) PMID:26627257
- Oamb (Octopamine receptor in mushroom bodies): (adult stage, in situ reporter) PMID:25262493; (adult stage, in situ reporter) PMID:25728694; 3 more
- ple (pale): (adult stage, immunohistochemistry) PMID:19597562; (adult stage, in situ reporter) PMID:18395827
